aldehyde dehydrogenase (NAD+) activity
Homo sapiens, Harmonizome dataset GO Molecular Function Annotations 2023

Catalysis of the reaction: an aldehyde + NAD+ + H2O = an acid + NADH + H+. (Gene Ontology, GO_0004029)

Link: http://amigo.geneontology.org/amigo/term/GO:0004029
Set type: molecular function
Association: gene-molecular function associations from curated gene annotations
Measurement: association by literature curation

Genes (15):
ALDH1A3, ALDH4A1, ALDH9A1, ALDH1B1, ALDH7A1, ALDH3A1, ALDH1A1, ALDH1L1, ALDH3B1, ADH5, ALDH1A2, ALDH3A2, ALDH1L2, ALDH2, ALDH3B2
